Organism: Mus musculus
Source: Mouse Genome Informatics, Mammalian Phenotype annotations of single-gene genotypes

Genes whose perturbation gives this phenotype (3):
- Shh (sonic hedgehog signaling molecule): Shh<tm1(EGFP/cre)Cjt>/Shh<tm1(EGFP/cre)Cjt> PMID:23873040
- Fgfr2 (fibroblast growth factor receptor 2): Fgfr2<tm3Dsn>/Fgfr2<tm3Dsn> PMID:16687131
- Fgf10 (fibroblast growth factor 10): Fgf10<tm1Ska>/Fgf10<tm1Ska> PMID:16687131

Phenotype: absent pulmonary vein
absence of the veins that return oxygenated blood from the lungs to the left atrium of the heart
Identifier: MP:0010646
Parent terms: is a abnormal pulmonary vein morphology
